# G-rich single-stranded DNA binding (GO:1990955)

Organism: Homo sapiens
Source: miEAA, GO Annotations indirect mature

microRNAs (25):
- hsa-miR-134-5p
- hsa-miR-4762-5p
- hsa-miR-3941
- hsa-miR-8485
- hsa-miR-3149
- hsa-miR-33a-3p
- hsa-miR-362-3p
- hsa-miR-5011-5p
- hsa-miR-3118
- hsa-miR-4999-3p
- hsa-miR-4501
- hsa-miR-511-3p
- hsa-miR-6820-3p
- hsa-miR-410-3p
- hsa-miR-329-3p
- hsa-miR-6835-3p
- hsa-miR-223-5p
- hsa-miR-3164
- hsa-miR-190a-3p
- hsa-miR-1277-5p
- hsa-miR-548e-5p
- hsa-miR-603
- hsa-miR-8066
- hsa-miR-8068
- hsa-miR-6867-5p
